# bis(5'-adenosyl)-triphosphatase activity

Organism: Nakaseomyces glabratus CBS 138
Source: Gene Ontology annotations
Aspect: molecular function
Evidence codes: IEA electronic annotation

Catalysis of the reaction: P(1),P(3)-bis(5'-adenosyl) triphosphate + H2O = ADP + AMP + 2 H+.

Genes annotated directly (1):
- CAGL0L04422g: enables, IEA

Identifier: GO:0047710
Parent terms: is a pyrophosphatase activity
